Organism: Homo sapiens
Source: Harmonizome dataset DisGeNET Gene-Disease Associations
Set type: disease
Association: gene-disease associations curated from genetic association studies
Measurement: genetic association by data aggregation from genome-wide association and other genetic association studies

Genes (10):
- DNASE1L3 (deoxyribonuclease 1L3)
- FZD4 (frizzled class receptor 4)
- GPR151 (G protein-coupled receptor 151)
- GPRC6A (G protein-coupled receptor class C group 6 member A)
- LGR6 (leucine rich repeat containing G protein-coupled receptor 6)
- LPAR3 (lysophosphatidic acid receptor 3)
- MRGPRX1 (MAS related GPR family member X1)
- MRGPRX3 (MAS related GPR family member X3)
- MRGPRX4 (MAS related GPR family member X4)
- OXER1 (oxoeicosanoid receptor 1)

Set: Lumpy Skin Disease
Link: https://www.disgenet.org/browser/0/1/0/C0024106
